Gene list: amygdalohippocampal area
Species: Mus musculus
Database: Enrichr library Allen Brain Atlas
Set type: genes expressed above or below the brain average in a brain structure
Resource: http://www.brain-map.org/

Up-regulated or higher (301):
Hdgf, Moxd1, ZNF226, Ppm1g, Unc5a, C19ORF45, Spns2, Eif2b2, Xpo7, Syt17, Nle1, Efna3, Ube2a, Rpa1, Pde9a, Rfx1, Kdm4b, Nkain2, Cops8, L2hgdh, Nlrp2, Arr3, Auts2, Slc2a9, Pcgf1,
Lpl, Zfp524, Mrps31, Riok3, Kprp, Pea15a, Plxnc1, Fbxo8, Ptrh2, Crb1, Ndufv3, Popdc1, Cmbl, Gpr85, Pttg1ip, Negr1, Pdlim1, Tfr2, Ints4, Eefsec, Cdkn2c, Fam111a, Rag1, Irs2, Fbln2,
Atg10, Entr1, Fbxl6, Pde6a, Ilf2, Ppox, Kcnc4, Col5a2, Mrps5, Asb6, Unc119, Esr1, Chrna7, Tomm6, Atxn1, Picalm, Grk3, Pcgf6, Pnck, Myh11, Foxo1, Son, E2f4, Slc25a22, Il2rg,
Foxd1, Rapgef4, Ppp1r7, Fam162a, Fam181b, Aldh18a1, Top2b, Get4, KIAA1598, Tars1, Kcne4, Rad54l, Mapk3, Prg2, Lpcat3, Unc5d, Nvl, Mfsd2a, Tasp1, Ddx39a, Calhm5, Rxfp3, Adamts16, Tmc6, Pak3,
Usp16, Wdr74, Gucy2f, Ssr3, Nanp, Rnf121, Crtc2, Lhx2, Cpne2, Stc1, Ccn3, Zfp346, C10ORF35, Pcdh18, Hinfp, Rcan1, Bid, Nectin1, Stn1, Cdh16, Nr2f1, Erlin1, Lrrc25, Adcy6, Eml6,
Trpc7, Mael, Psd3, Pip5k1b, Xrcc6, Trh, Ralgps2, Mtfp1, Fem1a, Trpc4, Ikbkb, Abhd16a, Gmip, Pcdh19, Rax, Mrpl27, Lypd1, Kctd6, Rnpepl1, Plcz1, Gosr1, Ptpn1, Prkag2, Cbx5, Slc19a1,
Cnih3, Sstr1, Gabrb1, Agtr1a, Tgfbr1, Hes7, Gtf2h4, Foxb1, Il17d, Met, Ddx39b, Vit, Thbs3, Ift56, Gpr101, Sh3bp1, Cckar, Rspo3, Cdc14b, Ecel1, Txndc11, Dio3, Slc16a2, Wnt1, Pkhd1,
C9ORF142, Colgalt1, Strc, Tox3, Gas1, Twsg1, Adgrl2, Pkig, Rps6ka5, Smpd4, Lman2l, Neo1, Pcdh17, Slco3a1, Tceal9, Smoc1, Ikzf1, Ak2, Rreb1, C4ORF26, Ipo13, Fibcd1, Csrnp2, Hnf1b, Slc9a2,
Bcat2, Grhl1, Vil1, Thap2, Mapkapk2, Pcdhb14, Dennd1a, Ttk, Aldh6a1, Usp53, Meig1, Dnajb12, Crim1, Cpt1c, Pcdh20, Pdcd4, Tmem218, Dkk1, Blcap, ZNF362, Tnrc6c, Adcy8, Parp14, Lrrn2, Kcnv2,
Sfswap, Trhr, Spem1, Slc2a3, Dnajc16, Col23a1, Sema4a, Zfp593, Ccdc42, Cdh13, Cnfn, Slc16a14, Armc9, Trim24, Spink8, Six1, Washc1, Cdh4, Aloxe3, Ankle2, Ca12, Rrs1, Tspan33, Oxtr, Dhcr7,
Cmtm4, C11ORF65, Rassf8, Trafd1, Tmlhe, Armc10, Usp24, Ppp2ca, Vrk2, Abhd14b, Pde11a, Marcksl1, Acvr2a, Slc13a5, Dmwd, Fyco1, Cdrt4, Hmox2, Zxdc, Gnpat, Nhsl1, Tmem9, Spryd4, Ak5, Ilkap,
Mylk3, Dhrs11, Fance, Htr3a, Thra, Tnfrsf12a, Pex5, Kctd4, Slc43a1, Lime1, Chchd6, Egln2, Prkcz, Ascc2, Rgs14, Haus8, Slc18a1, Ankrd10, Socs2, Rab27a, Ankmy2, Slc4a10, Nfu1, Gps2, Hook3,
Mkln1

Down-regulated or lower (300):
Cyb5d1, Npc1, Chodl, Minpp1, Reg3a, Ddr1, Trim66, Ntrk1, Kdm4d, Paqr5, Sema7a, Nmral1, Apeh, G6pdx, Klhl1, Sox13, Itga5, H1f3, Avl9, Fgf16, Gpr153, Plekhh1, Nus1, Ndufc1, Kcnk15,
Cdh20, Gsr, Ugt8a, Chml, Qdpr, Ptchd1, Scrt2, Acss2, Klk6, Fbxl17, KIAA1407, Bean1, Slc25a39, Rab31, Rnf13, Psmb9, Chaf1b, Crebl2, Cyp24a1, Phlpp1, Ahnak, Rbpjl, Mcam, Rinl, Clec5a,
Med21, Ppp1r14a, Adamtsl3, Chchd1, Clic4, Ppm1n, Slc44a1, Jup, Fa2h, Lgi3, Nxph4, Rasa4, Inpp5a, Nr1h2, MGC50722, Grip2, Hcn2, Dck, CYP2F1, Gip, TRIM6-TRIM34, Il6st, Msi1, Spn, Spesp1,
Dhrs13, Sema6d, Kcnip4, Pcdhb8, Abca7, Snx6, Fads6, Mgat5, Pde8a, Marveld3, Cntn6, Phospho1, Actl6a, Plcb4, Fam170a, LOC100507656, Frmd4b, Kif13a, Shcbp1, Ccr6, Chd9, Cox5a, Slc7a10, Th, Arhgap23,
ERVFRD-1, Ankrd24, OR5J2, Exog, Spsb1, Itfg2, Letm2, Inhbb, Plin1, Tmem169, Pdcl3, Phactr4, Nfatc2, Ttbk2, Sod1, Ndufb5, Nme5, Ltc4s, Arrdc3, Ttll10, Cavin4, Fmo3, Fmnl3, Coro6, Lrrc8c,
Srl, Fgf18, Slc7a13, Tmem65, Kcna2, Map4k2, Lancl3, Itpk1, Rpp30, Plcxd2, Yes1, Galnt13, Insl6, Mobp, Fhdc1, Kcnj10, Tsc22d3, Asb10, S100b, LHFP, Adipor2, Pptc7, Psat1, C9orf72, Sec24a,
Pappa, Lpcat1, C6ORF163, Adgrg1, Pcdhb11, Ano10, Gtpbp8, Paqr8, Cdh18, Mmp27, Taok2, Drd5, Gpr179, Rasgrp2, Opalin, Zfp182, Pepd, Gatm, Deptor, Fastkd2, Gemin6, Cntn2, Cldn11, Vwf, Slc25a25,
Ptgds, Mapk11, Slc61a1, Paqr7, Arhgef15, Nol7, Scn4b, Arhgef40, Efhc2, Dgki, Apln, Rbms1, Lrrc10b, Dach2, Vcl, C12ORF65, Parvb, Suox, Rasal3, Llgl1, Gramd2b, Nipal4, Plch1, Fut4, Zfp1,
Ccm2, Nsmaf, Kcnh2, Csrp1, Pip5kl1, Fgfr2, Fndc5, Rtkn, Pdzd7, Slc5a8, Colec11, Fhod3, Scn1a, C14ORF93, C2ORF44, Krt71, Metrn, Tspan2, Hjv, Prdx1, Or4n5, Stxbp3, Opn3, Ergic2, Mag,
Mpzl1, C17ORF58, Anxa5, Msl1, Arhgef10l, Pola1, Plxnb3, Cpeb2, Sp1, H1f6, Plcl1, Kcnj8, Ephb1, Panx1, Ufsp2, Padi2, Col11a2, Ca2, Map2k6, Mog, Ankrd34b, Slc12a2, Prom1, Fut9, Col15a1,
Ampd1, Urod, Klhl29, Ern1, Trim16, Edil3, Klk4, Timm23, ZNF519, C9ORF69, Mbp, Plekhg3, Gpc2, Aspa, Enpep, Tbc1d10c, Plaat1, Clvs1, Fn3k, Fbxo3, Lipf, Ndrg1, Ptgfr, Tpo, Ttyh2,
Cdr2l, Immt, Lims1, Cpm, Carmil1, Acmsd, Hapln4, Cd82, Pax4, Hcn3, Septin4, Kifc3, Pbx3, Cxcl3, Plbd2, Lpar1, Eml3, Tubb4a, Tspan17, Dock11, Suclg1, Cryab, Mefv, Mxd1, Cd3g
